regulation of cilium assembly
Xenopus laevis, Gene Ontology annotations

Any process that modulates the frequency, rate or extent of cilium assembly.

Identifier: GO:1902017
Synonyms: regulation of ciliogenesis
Parent terms: is a regulation of plasma membrane bounded cell projection assembly; is a regulation of organelle assembly
Regulates: regulates cilium assembly
Child terms with annotated genes: positive regulation of cilium assembly (2); negative regulation of cilium assembly (1); regulation of motile cilium assembly (2)
Aspect: biological process
Evidence codes: IEA electronic annotation; IMP mutant phenotype; ISS sequence or structural similarity

Genes annotated directly (4):
- cntrob.L (centrobin, centriole duplication and spindle assembly protein L homeolog): acts upstream of or within, IEA
- ift88.S (intraflagellar transport 88 S homeolog): acts upstream of or within, IEA
- mapk15.L (mitogen-activated protein kinase 15 L homeolog): acts upstream of or within, IMP PMID:25823377
- mcidas.S (multiciliate differentiation and DNA synthesis associated cell cycle protein S homeolog): acts upstream of or within, ISS

Further genes annotated to more specific terms (4):
zmynd10.L, rabl3.S, odf2l.L, rfx2.L
